Organism: Homo sapiens
Source: Rat Genome Database disease ontology annotations
Evidence codes: EXP inferred from experiment; IAGP association of genotype and phenotype; ISS sequence or structural similarity

Genes annotated directly (2):
- EP300 (EP300 lysine acetyltransferase): IAGP from ClinVar PMID:17299436
- TBX19 (T-box transcription factor 19): EXP from CTD PMID:16390921; IAGP from ClinVar; IAGP from OMIM; 5 more

Disease: adrenocorticotropic hormone deficiency
A hypopituitarrium that is characterized by a decreased or absent production of adrenocorticotropic hormone by the pituitary gland.
Identifier: DOID:0080150
Synonyms: ACTH deficiency; IAD; isolated ACTH deficiency; TBX19-RELATED CONDITION
Parent terms: is a genetic disease; is a Adrenal Insufficiency; is a hypopituitarism; is a hypoglycemia
